Organism: Rattus norvegicus
Source: Rat Genome Database disease ontology annotations
Evidence codes: ISO sequence orthology

Genes annotated directly (69):
- Abcc6 (ATP binding cassette subfamily C member 6): ISO from ClinVar PMID:10811882
- Ace (angiotensin I converting enzyme): ISO from CTD PMID:30097691
- Aire (autoimmune regulator): ISO from ClinVar PMID:25741868
- Apob (apolipoprotein B): ISO from CTD PMID:30097691
- Apoc3 (apolipoprotein C3): ISO from CTD PMID:30097691
- Asah2 (N-acylsphingosine amidohydrolase 2): ISO from CTD PMID:30097691
- Asxl3 (ASXL transcriptional regulator 3): ISO from ClinVar
- Bach2 (BACH transcriptional regulator 2): ISO from CTD PMID:20190752
- Capn8 (calpain 8): ISO from CTD PMID:30097691
- Ccr4 (C-C motif chemokine receptor 4): ISO from CTD PMID:20190752
- Cd14 (CD14 molecule): ISO PMID:18728522
- Cd36 (CD36 molecule): ISO from CTD PMID:30097691
- Cd80 (Cd80 molecule): ISO from CTD PMID:20190752
- Csnk2b (casein kinase 2 beta): ISO from ClinVar PMID:25741868
- Ctla4 (cytotoxic T-lymphocyte-associated protein 4): ISO PMID:10189842; ISO from ClinVar PMID:25741868 | susceptibility, ISO PMID:19020530
- Cxcl10 (C-X-C motif chemokine ligand 10): ISO from CTD PMID:30097691
- Cxcl11 (C-X-C motif chemokine ligand 11): ISO from CTD PMID:30097691
- Cxcl9 (C-X-C motif chemokine ligand 9): ISO from CTD PMID:30097691
- Deaf1 (DEAF1 transcription factor): ISO from ClinVar PMID:25741868
- Ednrb (endothelin receptor type B): ISO from ClinVar PMID:25741868
- Ets1 (ETS proto-oncogene 1, transcription factor): ISO from CTD PMID:20190752
- F2 (coagulation factor II, thrombin): ISO PMID:23556408
- Fcgr3a (Fc gamma receptor 3A): ISO from CTD PMID:30097691
- Gbp5 (guanylate binding protein 5): ISO from CTD PMID:30097691
- Icos (inducible T-cell co-stimulator): ISO from ClinVar PMID:11343122 | susceptibility, ISO PMID:19020530
- Icoslg (inducible T-cell co-stimulator ligand): ISO from CTD PMID:20190752
- Ifi27 (interferon, alpha-inducible protein 27): ISO from CTD PMID:30097691
- Ifng (interferon gamma): ISO PMID:26440733; ISO from CTD PMID:30097691
- Il10 (interleukin 10): ISO PMID:27545437
- Il15 (interleukin 15): ISO from CTD PMID:23269601
- Il21 (interleukin 21): ISO from CTD PMID:17558408 | susceptibility, ISO PMID:22077623
- Il23r (interleukin 23 receptor): ISO PMID:19175939 | susceptibility, ISO PMID:18368064
- Il6 (interleukin 6): ISO PMID:18692934
- Lcn2 (lipocalin 2): ISO from CTD PMID:30097691
- Lpl (lipoprotein lipase): ISO from CTD PMID:30097691
- Lrat (lecithin retinol acyltransferase): ISO from CTD PMID:30097691
- Lrba (LPS responsive beige-like anchor protein): ISO from ClinVar PMID:22608502
- Mbd5 (methyl-CpG binding domain protein 5): ISO from ClinVar PMID:25741868
- Mmp12 (matrix metallopeptidase 12): ISO from CTD PMID:30097691
- Mmp3 (matrix metallopeptidase 3): ISO from CTD PMID:30097691
- Myo9b (myosin IXb): ISO from ClinVar PMID:25741868
- Naa10 (N(alpha)-acetyltransferase 10, NatA catalytic subunit): ISO from ClinVar PMID:25099252
- Pck1 (phosphoenolpyruvate carboxykinase 1): ISO from CTD PMID:30097691
- Piwil2 (piwi-like RNA-mediated gene silencing 2): ISO from CTD PMID:30097691
- Pon1 (paraoxonase 1): ISO PMID:17664137
- Pon3 (paraoxonase 3): ISO PMID:17664137
- Pten (phosphatase and tensin homolog): ISO from ClinVar PMID:11886535
- Pycr1 (pyrroline-5-carboxylate reductase 1): ISO from ClinVar PMID:19576563
- Rac1 (Rac family small GTPase 1): ISO from ClinVar PMID:25741868
- RT1-Ba (RT1 class II, locus Ba): ISO from CTD; ISO PMID:11426458; ISO PMID:11713456; 2 more | susceptibility, ISO from OMIM; ISO PMID:16567828; ISO PMID:17919990
- RT1-Bb (RT1 class II, locus Bb): ISO from CTD; ISO PMID:11426458; ISO PMID:11713456; 5 more | susceptibility, ISO from OMIM; ISO PMID:17919990
- RT1-Db1 (RT1 class II, locus Db1): ISO PMID:12404952
- RT1-Hb-ps1 (RT1 class II, locus Hb, pseudogene 1): ISO from CTD PMID:17956852
- Runx3 (RUNX family transcription factor 3): ISO from CTD PMID:20190752
- S100a9 (S100 calcium binding protein A9): ISO from CTD PMID:30097691
- Slc2a10 (solute carrier family 2 member 10): ISO from ClinVar PMID:17935213
- Slc6a14 (solute carrier family 6 member 14): ISO from CTD PMID:30097691
- Soat2 (sterol O-acyltransferase 2): ISO from CTD PMID:30097691
- Tff1 (trefoil factor 1): ISO from CTD PMID:30097691
- Tfrc (transferrin receptor): ISO PMID:15054143
- Tgm2 (transglutaminase 2): ISO from CTD PMID:17190764
- Themis (thymocyte selection associated): ISO from CTD PMID:20190752
- Tnfrsf14 (TNF receptor superfamily member 14): ISO from CTD PMID:20190752
- Tnfrsf9 (TNF receptor superfamily member 9): ISO from CTD PMID:30097691
- Ubd (ubiquitin like modifier D): ISO from CTD PMID:30097691
- Ugt1a5 (UDP glucuronosyltransferase family 1 member A5): ISO from CTD PMID:30097691
- Upb1 (beta-ureidopropionase 1): ISO from CTD PMID:30097691
- Vnn1 (vanin 1): ISO from CTD PMID:30097691
- Zmiz1 (zinc finger, MIZ-type containing 1): ISO from CTD PMID:20190752

Disease: celiac disease
An autoimmune disease of gastrointestinal tract that is caused by a reaction located in small intestine to gliadin, a prolamin (gluten protein) found in wheat, and similar proteins found in the crops of the tribe Triticeae. The disease is associated with HLA-DQ gene. It has symptom abdominal pain, has symptom constipation, has symptom diarrhea, has symptom nausea and vomiting, and has symptom loss of appetite.
Identifier: DOID:10608
Synonyms: celiac sprue; coeliac disease; Gluten Enteropathies; Gluten Enteropathy; Gluten-Sensitive Enteropathies; gluten-sensitive enteropathy
Parent terms: is a autoimmune disease of gastrointestinal tract; is a Malabsorption Syndromes
